Gene set: respiratory system cancer
Species: Homo sapiens
Database: Harmonizome dataset GWASdb SNP-Disease Associations
Description: An organ system cancer located_in the respiratory system that is characterized by uncontrolled cellular proliferation in the respiratory tract. (Human Disease Ontology, DOID_0050615)
Link: http://jjwanglab.org/gwasdb/gwasdb2/gwasdb2/go_trait/DOID:0050615
Set type: disease
Association: gene-disease associations by manual GWAS curation
Measurement: genetic association by data aggregation from genome-wide association and other genetic association studies

Genes (1330):
APOE, XKR6, CHRNA3, HYKK, CHRNA5, CHRNB4, IREB2, TERT, FTO, PSMA4, ADAMTS7, TP63, TOMM40, LPA, MSH5, APOM, LDLR, POLR1H, HCG18, WHR1, CFB, HLA-DQA1, C2, ABCF1, PPP1R18,
HELQ, RNF39, DNAH11, ADH1B, HCG9, TCF19, CSMD1, CLPTM1L, TSBP1, VTI1A, MUCL3, JAZF1, ADH7, SGCZ, NELL1, POLR1HASP, BPTF, MORF4L1, EIF4E2, BTNL2, TRIM31, LOC100507065, FLOT1, ZFP57, NOTCH4,
LOC100129636, C6orf15, TNXB, CACHD1, CHI3L1, TRPM1, OR12D3, PSORS1C1, MTMR3, DMD, SLC24A3, CELSR2, LRFN2, LOC146513, LOC646938, PGBD1, RBMS3, KCNN3, TGM5, DSCAM, LDB2, DAB1, RYR2, FAM13A, ATP2A1,
SH2B1, EGFL8, CDC123, VARS2, KCNJ3, CACNA2D3, MAP3K5, FLJ45872, CMKLR1, CLPB, APBA2, RGS7, FARP1, LRMDA, BBOX1, CACNA1C, PRR16, PRRC2A, PTPRD, KDM1A, RBFOX1, ATP2A3, CYP39A1, PPEF1, USP10,
PLCB1, TBC1D22A, HMGCR, CREB3L2, ROBO2, CNTN5, MEMO1, SRD5A3, HORMAD2, LINGO2, MAGI1, FRRS1L, THSD7B, PRKN, UBR1, SRGAP1, TENM2, PRKG1, MTCH2, LINC01621, RAB4B, PDE1C, DELEC1, DCC, HS3ST4,
NPFFR2, PPME1, SLC8A1, ZBTB16, AGBL4, UTP18, EGLN2, ARHGAP24, MARCHF1, CHRNB3, CNTN4, ABCG8, FRMD5, EBF3, BDNF, NAA25, XXYLT1, TRPC7, NAALADL2, MAGI2, INSC, BDNF-AS, CTNNA2, HS6ST3, ATP8A2,
SLCO1B1, SLIT3, EVL, CEP128, BACH2, VIRMA, FADS1, FCGBP, FGF13, ABCC4, SAXO1, BBX, MALRD1, FADS2, RAB3B, TSPAN9, TRIM10, SPMIP3, ADH1C, NRXN1, STK33, NBAS, TSPAN15, RET, KIF16B,
MYRF, PDE3A, ERCC2, FEN1, IFNLR1, CACNA2D1, SEZ6L2, CASC15, PIEZO2, NRXN3, SLC6A6, ACTA2, ZNRF3, STXBP5, TMEM163, GPANK1, STK39, SEC63, SORCS2, NPC1, TMEM132D, ZNF670, ZNF827, FAXC, COL23A1,
FAIM2, VLDLR, M6PR, PHC1, LOC100132891, MAP2K4, EML1, WDR64, PCDH9, TLE2, CDH2, SKIC2, ASCC2, PDCD6, LPP, CYP2B6, SNRPA, COL5A3, CACNA2D4, BHLHE40, FAM186A, HSP90AA1, LOC100507424, SEC16B, ZNF254,
FKBP11, RARS1, NEGR1, CALCR, NRDC, ERVV-2, CYP2A6, MRPS21, MEOX2, ODAD2, CTNNAL1, SLC51A, KCNIP4, ITGA9, CARMIL1, SYT6, ANKS1A, GPC5, VWDE, ZNF93, SLC25A48, CABLES1, ATXN2L, TRPC5, EYA2,
LILRB4, TFDP2, APOC1, CYP4F8, ELP1, DPF3, ARHGAP35, PHACTR2, CAMKK1, ACTN1, NCOA2, KAT2B, PRDM15, LAMA1, DLST, DTNB, RERG, ZFAND4, LINC00189, IL1RAP, CDH8, STARD13, BIRC5, CNTNAP2, CWF19L1,
PDE1A, KCNJ6, BCR, PYY, C8orf34, SMAD6, FNDC3B, NALCN, NDUFA3, SEPTIN9, SLC35D2, MOV10L1, CYP2B7P, LTA4H, AKAP13, KLRG1, JPH3, PUS10, ABCC1, ZC3HAV1, TRAPPC9, APP, SMOC1, KLHL32, PTPRJ,
CPS1, FBLN5, PDE10A, CD86, RDH12, DNM3, C5, FAM178B, SH3PXD2B, ACP3, OGFRL1, FRMD8, ARAP3, TRMT2A, IL7R, DENND11, TUT4, FAM53A, GALNT10, HSP90AA6P, RAB17, PCSK6, SSBP3, HSP90B1, MPP7,
PALS1, USP34, IQSEC3, CACNB2, ITPR2, LOC339975, DDX39B, METTL2A, SPINT1, SUPT3H, GPR149, CHN2, CPNE5, BSG, DERA, MAN1B1, ASTN2, MAP2, MDGA2, ARFGEF1, SHLD1, KLHL29, GALNT1, PDZD2, AIG1,
SPMIP2, EGFR, AKAP6, SLC26A3, SHROOM3, IGF1R, MCTP1, ZMYND15, NTM, CHODL, NR2C2, CADM1, PLK3, ANGPT4, HPSE2, KCNE1, TTYH1, RNF144B, DNAH6, TBL1XR1, CASZ1, LOC100507195, ITPR1, PCDH7, LOC441601,
CAMKMT, GARIN2, AGBL1, SLC13A5, STN1, PLEKHG4B, CADPS, MYH9, SLC2A7, SLC17A1, MACROD2, LRP1B, CDK8, SRD5A2, TMEM106B, EEPD1, UBASH3B, ABCC6, FLT3, ALKBH6, CHST11, ANKFN1, IL33R, TPK1, CHD9,
ADAMTSL3, ELMO1, ERBB4, PXDNL, ZNF385D, CYP2C8, BMPR1B, SMAD3, DOCK1, TMCO6, MAP4K4, PRC1, EHMT2, JAML, ZC3H3, USH2A, CA10, CLIP3, SUSD5, SLC6A3, COL25A1, MSC, ERLEC1, SUN5, PTK2B,
PRICKLE1, CXCL13, CDH13, SGMS1, TSHZ2, CAPN12, TCEA3, EFCAB8, NOL8, EHBP1, KIAA1671, CMKLR2, CELSR1, PCDH17, USP45, CAPSL, COL19A1, PAX2, SPON1, KHDRBS2, DSE, P3H2, SCARB1, MACO1, LOC100506985,
SLX9, TOGARAM1, BCL11B, LHPP, ALPK3, FGF12, GALNT12, NRG3, GRIN2B, RPS6KA2, AOX2P, DEUP1, SDHAF3, REXO4, UBE2E2, PTPRO, PAQR5, GPA33, VIT, RHD, TP53BP1, TTC7A, CLCN6, GLDN, ITGAM,
ADARB2, KCNIP1, JADE2, NIM1K, AIFM2, TOM1, SP100, SECTM1, TMEM248, TIE1, SEMA6D, ZBTB7C, AHSA2P, WNK1, MYLK, NUCB2, ZNF652, SCFD2, CLCC1, MMS19, FBXO11, CENPP, ZNF407, NREP, SLC13A1,
LRPPRC, UST, ULK2, EIF2B3, PPARA, GTSF1, PSD3, RNF168, PACRG, ATP6V0A4, SETBP1, TAF9, KCNQ1, FMN2, LOC644662, DCLK1, CETP, SOX5, LINC00540, FRMD4A, ARMC8, DPH6, MRPL54, SPAG16, ADGRA3,
LOC285692, CLSTN2, TMEM255B, EIF2S1, TAFA5, ACTN4, PELI2, FOXP1, MRPL23, CCSER1, CAMTA1, LOC283194, ZNF804B, ALDH7A1, NELFE, CFAP43, GABRB3, ARHGEF10, EIF3K, RYR1, DENND4B, ZNF229, HEMK2, PTPRS, LBH,
PTPRK, PPFIBP2, CSMD2, ERG, PTCH2, SEZ6L, EIF3E, HELZ2, C6orf89, ASS1, FBLN1, ESRRG, TFEC, COL13A1, NGEF, PIP4K2A, AMPD3, IP6K2, TMEM87A, PPA2, AGPAT3, BRD1, HDAC4, PTPRM, TNIK,
KCNJ4, PDZRN4, SNTG2, THTPA, SLC17A2, SFTPB, KLF12, MS4A2, NMRAL2P, GPR158, MICAL3, ACSBG1, NEIL2, GALNT18, GRAMD1C, MTUS2, AHCTF1, AP1S3, CLASP2, RCAN2, LOC440600, ARHGEF3, ELF3, MACROD1, KIAA1217,
LIMCH1, GBA3, DOP1A, MLPH, GRID1, KIF13B, HCG27, DLG2, GNAI1, LRRC4C, HEG1, NUDT3, PITPNM3, OSBPL5, GATAD2B, MIS18BP1, ZFPM2, TBC1D8, DOCK5, SLC38A4, ECM2, SLC39A1, KMT2E, PLPP3, CDH23,
GUCY1A2, PPARGC1A, BAZ1A, SLC9A9, SORBS3, MCHR2, MYO16, BSN, LNX1, KCNH1, DGKI, REM1, TMEM222, EFR3A, SCHIP1, PCDH15, SORCS1, AKNAD1, SERPINB11, GARIN1B, LOC339862, UMODL1, DIS3L2, ABCC11, CADM2,
PTPN13, NAV2, ABCC2, TAF1A, PRKCB, SCARA3, WDR72, PKHD1, ARK2C, FMN1, DMPK, GABRB1, MIR3135B, AADACL3, CHCHD3, PLD5, RNF43, ROR1, LPXN, ANKS1B, PCDHA9, WHRN, MRPL47, RASGRP3, ARID1A,
LINC00473, ATP6V1E1, LOC728755, LUZP2, SBF2, MAD1L1, GLIS3, UBE2W, ASPA, IQCJ, KCNB1, LAMA2, ELOVL6, UBOX5, SMAD7, ST8SIA6, LOC145845, SCAF11, SEMA5A, TGFB2, LOXHD1, PATJ, SECISBP2L, MTHFR, PLCL2,
TMEM183A, SPIDR, ATP2B2, MROH2A, SCLT1, RAI1, ZNF287, SEZ6, GALNT13, CDH4, MYO3B, GRM7, MTUS1, ERN2, ADGRB3, LRBA, LINC00687, SH2D4B, PLB1, PDGFB, FAT4, RANBP1, ADARB1, SASH1, ITPR3,
AIMP2, RAD21, ONECUT2, GALNTL6, CCDC174, TMEM165, NKAIN3, LYN, SCUBE1, ITGB2, CFAP61, SAMD3, FAM111B, RELN, PDZRN3, MICOS10-NBL1, DCAF4, FAM163A, THADA, CLIC5, NUP160, SPTBN1, LRP5L, KMO, SCN3A,
CSPP1, MAN2B2, PADI3, PARD3B, CFAP299, SLIT1, CD38, CTIF, FGF6, SGCD, ERC2, ENTREP2, PELP1, FCRL5, SNAP25, ATXN1, IRAK3, NXPH1, OSBPL1A, ABCC5, FRMD6, LINC00578, SGK1, SNCA, SEMA3E,
SAXO5, TOX, ARHGAP15, CLOCK, TRMT9B, SLC14A2, NFIA, ZFHX3, TG, MPEG1, KCNMA1, PRUNE2, SLC1A2, GAN, AFDN, ABCA13, LTA, PTCHD3, PREX2, LAMA4, CMBL, XPO1, CHRM3, CALN1, IQGAP2,
ABLIM1, RBM47, CAMK1D, TRIM22, DOCK2, DOCK10, CDH10, BASP1, CTNND2, PLCXD2, SP140, ANO10, ABCG1, ASIC2, LARGE1, C19orf44, TEAD1, MAP3K7CL, GPSM2, EIPR1, PRMT3, ANO3, RAD23B, LOC100506023, RRN3P2,
PDCL2, FREM1, TACC2, MFAP2, USP43, UPK1B, MMP14, EYS, UBE2G1, CHD2, LOC100287329, PBX1, DENND1B, TTC1, HMGXB4, HDAC9, NEBL, ZNF695, CALHM5, KPNA3, APAF1, GSG1L, IKBIP, TFPT, OSBPL3,
LMNB2, HDX, ZBTB10, TACR1, SMARCB1, FXYD6, TBXAS1, KLHL31, KDM4B, DLGAP1, JARID2, TNFSF13B, MPPED1, CCDC134, STAM2, MAP3K21, STON1, LOC729506, SERPINA5, CEMIP, ABCA8, FOXN3, CSGALNACT1, PRPF31, TGFBR3,
KIF26B, ZFYVE1, DZANK1, LMNA, LHFPL6, ABAT, SPACA1, SLC2A5, MAPK4, SEPTIN4, CLCN3, FGF1, HNRNPM, WSCD1, EPHA6, CGNL1, CACNA1S, ACOXL, ARFIP1, C3, TCF3, SMYD3, RFTN1, CALD1, ALOXE3,
PTPRVP, RPS9, LCN10, CALHM4, CYP4F12, KCTD16, ITSN1, ERI1, AAA1, SAA2, IL1RAPL1, RGS6, SULF1, DACH2, CLNK, BANP, F2RL2, ADCYAP1, LSAMP, IGSF21, CARD8, ETV6, TXNDC8, CPM, PMM1,
DESI1, RSPO2, ADAMTS17, OXCT1, AHDC1, PRKCH, UFM1, IFT81, PAGR1, ATP2A2, PRDM6, MAP3K20, EIF2AK1, ATP10B, RAB32, MEI1, HSD11B1, SIGLEC15, CCDC6, SLC10A2, PLBD1, LGMN, ADGRD1, FHIT, DEMA1,
GCNT1, SCOC, CNN3, CD44, RNF217-AS1, ONECUT1, MYH14, PRRX2, TIMP2, RIMS3, SLC9C2, TSPAN11, ZNF767P, NEDD9, MMP16, VGLL4, SH3BP5, DCN, FAT3, SLC25A21, CPNE4, AARD, CBFA2T3, BICDL1, TTC7B,
LAMC3, PPFIBP1, STK10, DNAH17, FGFR2, SCN5A, RYR3, DCLK2, SLC34A2, OPRD1, PHF24, GPM6A, TARBP1, TJP2, TAS2R38, DPY19L2P2, ABL2, EPHX1, FRMPD4, PLXDC2, CUX1, CPNE2, PMEPA1, C1orf21, LRRC20,
NKAIN2, DDX60L, LAIR2, NBEA, C1orf198, CNTNAP4, SYT17, CPPED1, ANKRD44, NDE1, AAK1, HVCN1, BMP5, NOSTRIN, GALNT17, VASP, SLC25A31, LSP1, SELENOO, FLVCR2, FAM114A1, SURF4, FOXI1, PSMC6, PRKRIP1,
GCSAM, MTMR4, RBFOX3, SRRM4, LOC100505938, BAG6, B3GAT1-DT, ATE1, DNAJB14, SERGEF, STK17A, LOC157273, STXBP6, SYT1, LARS1, ASPH, ITLN2, IGSF11, PRPS2, SLFNL1, IL6R, EBF2, RSU1, CTNNA3, GTF2A1L,
SEC14L3, PDGFD, DYNLL2, IL1RAPL2, NFATC2, ACSM4, ZFYVE28, MYO10, GRIA3, CREB5, CCDC171, LOC400794, PTAR1, PCCA, STK32C, WWOX, SPRED1, GPR68, KSR2, ARHGAP25, RALGDS, HHAT, TRIM36, SCMH1, PES1,
ACOT2, LRP8, GOLT1B, TAFA2, PART1, MYCL, SMIM23, DDX10, MRO, MYO1F, PCNT, SPATA17, GFRA1, ADAMTS20, UROC1, TENM4, SLC38A10, SLC22A16, TTC29, DRC1, SHISA6, CORO2B, YIPF4, EXOSC9, TRIM77,
GRK5, PDE4D, PDE2A, CLRN1-AS1, TEX14, ITGA6, NTN1, CREG1, COL5A1, CCDC148, RBMX, BCL3, HMG20A, MGAM, GALNT5, LAMB1, SLC39A11, PHLDB2, LOC100506393, VWC2L, PAK5, SLCO3A1, SNX29, GRID2, WNK2,
PPM1E, HYAL4, MALT1, SH3GL3, PKIB, MMP11, QTGAL, HPCAL1, TAX1BP3, PRMT7, LST1, MICU3, LOC100506944, RASGRF2, ZNF2, PHACTR1, PRDX6, GRIA4, LRRC28, BCAS3, SLC45A4, MTCL1, RPS24, ZNF775, CNOT3,
CRB1, PKP1, RNF150, LDLRAD4, TPTE, CD80, LAMB4, TRDN, RGS5, CDK5RAP2, CCDC102B, NFATC3, DPYD, DPYS, CNDP1, TIMMDC1, LOC100506272, VRK3, TANC1, AGAP1, CTBP2, FBXW11, LINC01121, ACO2, GYS2,
AK5, RECQL, MRPS14, ANTXRL, DAPP1, PLA2G4A, PLXNA4, HSPA4L, AKAP1, STON1-GTF2A1L, CA12, MEIS2, ETS1, TAF13, RSPH4A, GRB2, BPIFA3, BAG3, TTC39B, SREBF2, AFF3, SPAM1, DNAJC18, ZFP91, CNTF,
LRP2, PANX2, LRP12, CHRDL1, SEMA3C, NSL1, MT1H, EREG, TMA16, CLN8, LOC285627, CRIM1, LMO1, SCLY, LMBR1, ATP13A2, MAST4, SPIN1, COPS9, ENPP1, CDIN1, DRD2, ZRANB2-AS1, ARHGAP22, NUMB,
TSPAN33, COL4A4, EMILIN2, HLCS, BARX2, ZNF726, RAB35, NRG1, DTNA, PDE11A, PADI4, LOC100507661, TKTL1, NEK1, SERPINB5, HNRNPH2, SP140L, CACNG2, NFKBIL1, RMST, CHRNA7, RIMKLA, MYOCD, ABCA1, CEP120,
TNS3, SLC15A5, MN1, INTS9, HSF5, NSMCE2, DSEL, ANK2, PFDN4, SMARCA2, ABLIM2, BOK-AS1, ZNF385B, PPP1R14C, SPPL2B, KIN, OLFML2B, CDX1, MAP1A, TCF7L1, PMS2, DGLUCY, AKAP7, LY86, CHDH,
OSTM1-AS1, LIN28B, MGLL, GPAT4, SBF1, B3GAT1, FGF7, ESR1, KANK2, ZMAT4, RBBP5, SVIL, RALGPS2, FGF14, CHERP, RSBN1L, FASTKD4, FAM3B, LOC643542, ITIH2, AMPH, ANK1, POLR3A, TRIM37, EYA1,
VWF, INPP4B, ZNF514, EDA, SETD7, COX17, SPATA24, NFASC, LRRC3B, CMIP, CDH9, DNHD1, GLI2, GUCY1A1, NLGN1, CTPS1, GABRB2, PAG1, DGKB, KERA, CCL25, PAPPA2, LINC02389, RAB3C, PNPLA1,
CTRB1, LOC100506497, CPA6, ITGBL1, CECR2
